# Paraparesis

Organism: Homo sapiens
Source: Rat Genome Database disease ontology annotations
Evidence codes: IAGP association of genotype and phenotype; ISO sequence orthology

Mild to moderate loss of bilateral lower extremity motor function, which may be a manifestation of SPINAL CORD DISEASES; PERIPHERAL NERVOUS SYSTEM DISEASES; MUSCULAR DISEASES; INTRACRANIAL HYPERTENSION; parasagittal brain lesions; and other conditions.

Genes annotated directly (6):
- HMOX1 (heme oxygenase 1): treatment, ISO PMID:23068093
- HERC2 (HECT and RLD domain containing E3 ubiquitin protein ligase 2): IAGP from ClinVar PMID:25741868
- SLC5A2 (solute carrier family 5 member 2): IAGP from ClinVar PMID:14569097
- BTD (biotinidase): IAGP from ClinVar PMID:10400129
- GJB4 (gap junction protein beta 4): IAGP from ClinVar PMID:25741868
- PLCG2 (phospholipase C gamma 2): IAGP from ClinVar PMID:25741868

Further genes annotated to more specific terms (42):
- ADGRB2 (adhesion G protein-coupled receptor B2)
- AGRN (agrin)
- ARSA (arylsulfatase A)
- C3 (complement C3)
- CACNA1A (calcium voltage-gated channel subunit alpha1 A)
- CTLA4 (cytotoxic T-lymphocyte associated protein 4)
- CTNNB1 (catenin beta 1)
- CUL4B (cullin 4B)
- CXCL8 (C-X-C motif chemokine ligand 8)
- CYB5R3 (cytochrome b5 reductase 3)
- DARS1 (aspartyl-tRNA synthetase 1)
- DARS2 (aspartyl-tRNA synthetase 2, mitochondrial)
- DNM1L (dynamin 1L)
- DNMT1 (DNA methyltransferase 1)
- FA2H (fatty acid 2-hydroxylase)
- FAR1 (fatty acyl-CoA reductase 1)
- FOXP3 (forkhead box P3)
- GALC (galactosylceramidase)
- GJC2 (gap junction protein gamma 2)
- GNB2 (G protein subunit beta 2)
- HLA-DQB1 (major histocompatibility complex, class II, DQ beta 1)
- HNRNPA1 (heterogeneous nuclear ribonucleoprotein A1)
- HTRA1 (HtrA serine peptidase 1)
- IFNL1 (interferon lambda 1)
- IL21 (interleukin 21)
- IL27 (interleukin 27)
- KIF1A (kinesin family member 1A)
- KLRK1 (killer cell lectin like receptor K1)
- MMP2 (matrix metallopeptidase 2)
- MT-TE (mitochondrially encoded tRNA glutamic acid)
- NFKB1 (nuclear factor kappa B subunit 1)
- PSEN1 (presenilin 1)
- PTPRZ1 (protein tyrosine phosphatase receptor type Z1)
- RINT1 (RAD50 interactor 1)
- SLC2A1 (solute carrier family 2 member 1)
- SPAST (spastin)
- SPG11 (SPG11 vesicle trafficking associated, spatacsin)
- SPG7 (SPG7 matrix AAA peptidase subunit, paraplegin)
- TECPR2 (tectonin beta-propeller repeat containing 2)
- TH (tyrosine hydroxylase)
- TNFRSF18 (TNF receptor superfamily member 18)
- ZEB1 (zinc finger E-box binding homeobox 1)

Identifier: DOID:9008173
Synonyms: Cerebral Paraparesis; Chronic Progressive Paraparesis; Hypotonic Paraparesis; Parapareses; Spinal Paraparesis
Parent terms: is a Paresis
Child terms with annotated genes: Spastic Paraparesis (42)
